# arachidonate 14,15-epoxygenase activity

Organism: Homo sapiens
Source: Gene Ontology annotations
Aspect: molecular function
Evidence codes: EXP inferred from experiment; IDA direct assay; IEA electronic annotation

Catalysis of an NADPH- and oxygen-dependent reaction that converts arachidonic acid to cis-14,15-epoxyeicosatrienoic acid.

Genes annotated directly (3):
- CYP4Z1 (cytochrome P450 family 4 subfamily Z member 1): enables, IDA PMID:29018033; IEA
- CYP2C9 (cytochrome P450 family 2 subfamily C member 9): enables, EXP PMID:9866708; IEA
- CYP2J2 (cytochrome P450 family 2 subfamily J member 2): enables, IDA PMID:11901223; IEA

Genes annotated directly: enables, IEA (7):
CYP1A1, CYP1A2, CYP1B1, CYP2C19, CYP2C8, CYP2D6, CYP3A4

Identifier: GO:0008404
Synonyms: arachidonic acid 14,15-epoxygenase activity
Parent terms: is a arachidonate epoxygenase activity
